Gene list: ureteral stenosis
Species: Homo sapiens
Database: Harmonizome dataset HPO Gene-Disease Associations
Description: The presence of a stenotic, i.e., constricted ureter. (Human Phenotype Ontology, HP_0000071)
Link: http://compbio.charite.de/hpoweb/showterm?id=HP:0000071
Set type: phenotype
Association: gene-phenotype associations by mapping disease genes to disease phenotypes
Measurement: association by data aggregation

Genes (14):
CTLA4 DHCR7 FLNA HLA-DPB1 HNF1B HOXA13 HOXD13 ITGA6 ITGB4 KMT2D PIGL PRTN3 PTPN22 SETBP1
